Organism: Canis lupus familiaris
Source: Gene Ontology annotations
Aspect: biological process
Evidence codes: IBA biological aspect of ancestor; IEA electronic annotation

Genes annotated directly (1):
- POLR3E (RNA polymerase III subunit E): involved in, IEA

Genes annotated directly: involved in, IBA; IEA (4):
POLR2E, POLR2L, POLR3A, POLR3D

GO term: tRNA transcription by RNA polymerase III
The synthesis of transfer RNA (tRNA) from a DNA template by RNA polymerase III (Pol III), originating at a Pol III promoter.
Identifier: GO:0042797
Synonyms: tRNA transcription from Pol III promoter; tRNA transcription from RNA polymerase III promoter
Parent terms: is a transcription by RNA polymerase III; is a tRNA transcription
